CTNND2 (Homo sapiens): relations recorded in curated interaction databases

CTNND2 interacts with ABL1 (HPRD) [PMID 11891774]; AKAP9 (HPRD) [PMID 10896674]; ATN1 (BioGRID) [PMID 10332026]; CDH1 (HPRD) [PMID 9971746]; CDH2 (HPRD) [PMID 9971746]; CLK1 (BioGRID) [PMID 26167880]; CTNNB1 (HPRD) [PMID 9971746]; CTTN (HPRD) [PMID 12835311]; DISC1 (IntAct) [PMID 31413325]; DLG1 (IntAct) [PMID 24550280, 29144123, 30126976]; DLG4 (IntAct) [PMID 29144123, 30126976]; EGFR (BioGRID) [PMID 29629558]; ERBIN (IntAct/HPRD) [PMID 11821434, 24550280]; ESR1 (IntAct/BioGRID) [PMID 31527615]; FYN (HPRD) [PMID 12835311]; HTRA1 (IntAct) [PMID 21622153]; KAT2B (BioGRID) [PMID 30833716]; LCK (HPRD) [PMID 12835311]; LNX1 (BioGRID) [PMID 22889411]; LRRC7 (IntAct/BioGRID/HPRD) [PMID 11729199, 24550280]; MAGI2 (HPRD) [PMID 10080919]; MAPT (IntAct) [PMID 35063084]; MCM2 (BioGRID) [PMID 25963833]; NCAM2 (IntAct) [PMID 35914814]; NR3C1 (BioGRID) [PMID 31182584].
CTNND2 interacts with NUDT12 (BioGRID) [PMID 33961781]; NUDT21 (IntAct/BioGRID) [PMID 21900206]; PDZD2 (BIND/BioGRID) [PMID 10896674]; PRKN (BioGRID) [PMID 35256949]; PSEN1 (BIND/DIP/HPRD) [PMID 9223106, 10037471, 10208590]; PSEN2 (HPRD) [PMID 10037471]; PTGER4 (IntAct/BioGRID) [PMID 28298427]; SCRIB (IntAct) [PMID 24550280, 29144123, 30126976]; SPHK1 (HPRD) [PMID 15193146]; THUMPD3 (BioGRID) [PMID 33961781]; TRIM47 (BioGRID) [PMID 33961781]; TRIM67 (BioGRID) [PMID 36215168]; TTR (IntAct/BioGRID) [PMID 21900206]; ZBTB33 (BioGRID) [PMID 21070476]; ZMYND19 (BioGRID) [PMID 33961781].
CTNND2 is in a complex with ORAI1 (CORUM) [PMID 17224452]; TRPC1 (CORUM) [PMID 17224452].